Organism: Bos taurus
Source: Gene Ontology annotations
Aspect: biological process
Evidence codes: IEA electronic annotation

Genes annotated directly (1):
- MEGF10 (multiple EGF like domains 10): involved in, IEA

Further genes annotated to more specific terms (5):
BMP10 DIPK2A NAA35 NOTCH1 TGFB2

GO term: muscle cell proliferation
The expansion of a muscle cell population by cell division.
Identifier: GO:0033002
Synonyms: myocyte proliferation
Parent terms: is a cell population proliferation
Child terms with annotated genes: striated muscle cell proliferation (4); smooth muscle cell proliferation (1)
